microRNA set: PRCP
Species: Homo sapiens
Database: miEAA, NPInter mature

microRNAs (32):
- hsa-miR-23a-3p
- hsa-miR-4298
- hsa-miR-4323
- hsa-miR-936
- hsa-miR-26a-2-3p
- hsa-miR-483-3p
- hsa-miR-212-5p
- hsa-miR-181a-3p
- hsa-miR-370-3p
- hsa-miR-4262
- hsa-miR-186-3p
- hsa-miR-518a-3p
- hsa-miR-19a-3p
- hsa-miR-19b-1-5p
- hsa-miR-23b-3p
- hsa-miR-26a-1-3p
- hsa-miR-199b-5p
- hsa-miR-668-3p
- hsa-miR-199a-5p
- hsa-miR-527
- hsa-miR-1302
- hsa-miR-219a-5p
- hsa-miR-181b-5p
- hsa-miR-340-3p
- hsa-miR-296-3p
- hsa-miR-132-3p
- hsa-miR-181c-3p
- hsa-miR-589-3p
- hsa-miR-181d-5p
- hsa-miR-384
- hsa-miR-328-3p
- hsa-miR-130a-3p
